GO term: propionate biosynthetic process
Species: Homo sapiens
Database: Gene Ontology annotations
Description: The chemical reactions and pathways resulting in the formation of propionate, the anion derived from propionic acid.
Identifier: GO:0019542
Synonyms: propionate anabolism; propionate biosynthesis; propionate formation; propionate synthesis
Parent terms: is a propionate metabolic process; is a short-chain fatty acid biosynthetic process
Aspect: biological process
Evidence codes: IEA electronic annotation

Genes annotated directly (2):
- ACSS1 (acyl-CoA synthetase short chain family member 1): involved in, IEA
- ACSS2 (acyl-CoA synthetase short chain family member 2): involved in, IEA
